CTP salvage
Xenopus laevis, Gene Ontology annotations

Any process which produces cytidine 5'-triphosphate (CTP) from derivatives of it, without de novo synthesis.

Identifier: GO:0044211
Synonyms: CTP biosynthetic process via salvage pathway; cytidine 5'-triphosphate salvage
Parent terms: is a CTP biosynthetic process; is a pyrimidine ribonucleotide salvage
Aspect: biological process
Evidence codes: IEA electronic annotation; ISS sequence or structural similarity

Genes annotated directly (1):
- uck1.S (uridine-cytidine kinase 1 S homeolog): acts upstream of or within, ISS; IEA

Genes annotated directly: acts upstream of or within, IEA (4):
uck2.L uck2.S uckl1.L uckl1b.S
